Organism: Danio rerio
Source: ZFIN single-gene phenotypes, by affected structure or process
Aspect: biological process

Genes whose perturbation gives this phenotype (1):
- rspo3 (R-spondin 3): (decreased process quality) rspo3<sa14295/sa14295> ZDB-PUB-200606-6

Phenotype: fat cell proliferation
The multiplication or reproduction of fat cells by cell division, resulting in the expansion of their population. A fat cell is an animal connective tissue cell specialized for the synthesis and storage of fat.
Identifier: GO:0070341
Synonyms: adipocyte proliferation; adipose cell proliferation
Parent terms: is a cell population proliferation
